Structure: embryonic peripheral glial cell 5
Species: Drosophila melanogaster
Database: Alliance of Genome Resources curated wild-type expression
Description: An embryonic peripheral glial cell located distally to the transition zone between the CNS and the PNS (exit area) on the intersegmental nerve near the point where ii splits from the segmental nerve (SN). It develops from the same sensory organ precursor cell located in the ventral neuroectoderm as embryonic peripheral glial cell 4 (von Hilchen et al., 2008). It gives rise to a wrapping glial cell (von Hilchen et al., 2013).
Identifier: FBbt:00110108
Parent terms: is a embryonic peripheral glial cell

Genes expressed here (6):
- Gli (Gliotactin): (embryonic stage 14, in situ reporter) PMID:18077143; (embryonic stage 13, in situ reporter) PMID:18077143; 3 more
- Fie (Fire exit): (embryonic stage 11, in situ reporter) PMID:18077143; (dorsal closure stage, in situ reporter) PMID:18077143; 6 more
- bero (belly roll): (embryonic stage 13, RNA in situ) PMID:18077143; (embryonic stage 16, RNA in situ) PMID:18077143; 3 more
- salm (spalt major): (embryonic stage 16, in situ reporter) PMID:18077143; (embryonic stage 12, in situ reporter) PMID:18077143; 5 more
- nej (nejire): (embryonic stage 15, in situ reporter) PMID:21213301
- wg (wingless): (embryonic stage 13, in situ reporter) PMID:18077143; (embryonic stage 15, in situ reporter) PMID:18077143; 3 more
